Relations of Homo sapiens ASB15 in MSigDB transcription factor motif sets, through Pathway Commons

ASB15 has its expression controlled by MEF2A; MEIS1; MYOD1; TCF3; ZIC2; ZIC3; ZNF384.